Therapeutic Target Database, successful target

Drugs by highest clinical status
Approved: Mezlocillin (binder); Moxalactam Disodium (modulator); Cefmetazole (binder); Cefmenoxime (binder); Aztreonam (binder); Cefotiam (binder); Latamoxef (binder)
Phase 3: Benzylpenicillin (binder)
Phase 2: LYS228
Investigative: Acylureido penicillin mezlocillin (binder); PCNOTAXIME GROUP (inhibitor); Cephalosporin C (antagonist)

Function: Cell wall formation. Essential for the formation of a septum of the murein sacculus. Synthesis of cross-linked peptidoglycan from the lipid intermediates.
EC number: EC 3.4.16.4
Class: Hexosyltransferase
Synonyms: mrcA; Peptidoglycan synthetase ftsI; Peptidoglycan glycosyltransferase 3; Penicillin-binding protein 3; PSPB20; PBP-3; PBP 3
Gene: Bact mrcA
Target: Bacterial Penicillin binding protein 3 (Bact mrcA)
